# b4galt1

Organism: Homo sapiens
Source: Harmonizome dataset GeneRIF Biological Term Annotations
Set type: biological term
Association: gene-biological term associations from literature-supported statements describing functions of genes
Measurement: association by literature curation

UDP-Gal:betaGlcNAc beta 1,4- galactosyltransferase, polypeptide 1. This gene is one of seven beta-1,4-galactosyltransferase (beta4GalT) genes. They encode type II membrane-bound glycoproteins that appear to have exclusive specificity for the donor substrate UDP-galactose; all transfer galactose in a beta1,4 linkage to similar acceptor sugars: GlcNAc, Glc, and Xyl. Each beta4GalT has a distinct function in the biosynthesis of different glycoconjugates and saccharide structures. As type II membrane proteins, they have an N-terminal hydrophobic signal sequence that directs the protein to the Golgi apparatus and which then remains uncleaved to function as a transmembrane anchor. By sequence similarity, the beta4GalTs form four groups: beta4GalT1 and beta4GalT2, beta4GalT3 and beta4GalT4, beta4GalT5 and beta4GalT6, and beta4GalT7. This gene is unique among the beta4GalT genes because it encodes an enzyme that participates both in glycoconjugate and lactose biosynthesis. For the first activity, the enzyme adds galactose to N-acetylglucosamine residues that are either monosaccharides or the nonreducing ends of glycoprotein carbohydrate chains. The second activity is restricted to lactating mammary tissues where the enzyme forms a heterodimer with alpha-lactalbumin to catalyze UDP-galactose + D-glucose <=> UDP + lactose. The two enzymatic forms result from alternate transcription initiation sites and post-translational processing. Two transcripts, which differ only at the 5' end, with approximate lengths of 4.1 kb and 3.9 kb encode the same protein. The longer transcript encodes the type II membrane-bound, trans-Golgi resident protein involved in glycoconjugate biosynthesis. The shorter transcript encodes a protein which is cleaved to form the soluble lactose synthase. [provided by RefSeq, Jul 2008] (NCBI Entrez Gene Database, 2683)

Genes (4):
B3GNT1, B4GALT1, B4GALT5, SPPL3
